Disease: celiac disease
Species: Xenopus laevis
Database: Alliance of Genome Resources disease annotations
Description: An autoimmune disease of gastrointestinal tract that is caused by a reaction located in small intestine to gliadin, a prolamin (gluten protein) found in wheat, and similar proteins found in the crops of the tribe Triticeae. The disease is associated with HLA-DQ gene. It has symptom abdominal pain, has symptom constipation, has symptom diarrhea, has symptom nausea and vomiting, and has symptom loss of appetite.
Identifier: DOID:10608
Synonyms: celiac sprue; coeliac disease; Gluten Enteropathies; Gluten Enteropathy; Gluten-Sensitive Enteropathies; gluten-sensitive enteropathy
Parent terms: is a autoimmune disease of gastrointestinal tract; is a Malabsorption Syndromes
Evidence codes: IEA electronic annotation

Associated genes (10):
- il10.L (interleukin 10 L homeolog): marker via orthology, IEA based on IL10 (Hsa)
- il6.S (interleukin 6 S homeolog): implicated via orthology, IEA based on IL6 (Hsa)
- ifng.S (interferon gamma S homeolog): marker via orthology, IEA based on IFNG (Hsa)
- f2.L (coagulation factor II, thrombin L homeolog): implicated via orthology, IEA based on F2 (Hsa)
- ctla4.L (cytotoxic T-lymphocyte associated protein 4 L homeolog): implicated via orthology, IEA based on CTLA4 (Hsa)
- il6.L (interleukin 6 L homeolog): implicated via orthology, IEA based on IL6 (Hsa)
- ctla4.S (cytotoxic T-lymphocyte associated protein 4 S homeolog): implicated via orthology, IEA based on CTLA4 (Hsa)
- f2.S (coagulation factor II, thrombin S homeolog): implicated via orthology, IEA based on F2 (Hsa)
- ifng.L (interferon gamma L homeolog): marker via orthology, IEA based on IFNG (Hsa)
- il10.S (interleukin 10 S homeolog): marker via orthology, IEA based on IL10 (Hsa)
